Regulator: NKX3-1 (NK3 homeobox 1)
Species: Homo sapiens
Database: RegNetwork

Targets (239):
C8orf44-SGK3, AKAP3, CEP57, CFAP119, C3orf18, EFNB1, TFAP2A, DCUN1D3, MIR3977, ATP6V0D1, SNORD98, ARHGEF3, B3GLCT, OR6K3, DSEL, CNTN3, WDR55, TNNI3K, NRCAM, TFAP2A-AS1, SCARA5, SLC44A4, SEMA5B, PSMD6-AS2, NKD1,
SLITRK3, MYT1, ZBTB10, MYF6, TPRN, NIPSNAP3A, FRMD6-AS1, PIK3CG, LMNA, SUV39H2, CPS1, LINC00632, SLCO1A2, PDE4B, LRRC52, C1QL4, SAP130, MSRA, CSMD2-AS1, UHRF2, TXNDC16, ECT2, ACVRL1, CCND1, MEF2C,
ASB11, CLRN1-AS1, NHS, MIR2682, SLIT3, MAP4K5, FOXP1, NR4A2, LINC00607, AFF1-AS1, LINC02911, SLC7A8, ZNF608, FSD2, DPH3P1, ZC2HC1B, MIR630, CORO2B, CHRM1, TLL1, ZNF148, TMEM203, SLC8A1, HOXA3, SEMA5A,
UPP2, C8orf44, CHST8, IL7R, NREP, GATB, C19orf18, SPRR2G, TRPS1, TBC1D23, AKT1, FOS, MIR3666, TP63, LOC100287010, HOATZ, DLGAP3, AKT3, SYCP1, SAMD4A, GJB1, NAV1, FIGN, TMEM35B, SCARNA21,
POLG2, VLDLR-AS1, OR4A16, ZNF80, POLG, SPDEF, PLXDC2, ZNF697, RBMXL3, PLEKHH2, HEPACAM2, SCARNA5, GPR27, ESR1, TRAF3IP2, IGSF6, PPP2CA, SRF, RAB1B, SPINK7, SLC12A6, DIPK1A, PDE1C, AKT2, MIR124-2HG,
PPP1R17, DHX33, HMCN1, ECT2L, FOXP2, IGF1R, ELFN1, MIR3064, MIR137, LINC01551, VMA21, DLGAP1, MIR16-2, CLEC14A, PTGR3, SATB2, MAN1C1, HIPK2, ITIH2, ADAMTS6, ATP1B4, AR, FHIP2A, ACTG2, NPY5R,
ANXA2P3, POMC, MIR181A1HG, MFSD11, PAPPA, YIPF7, P2RY10, CD96, PITPNM2, FBXO11, KLK3, CPEB3, LINC00670, CATSPER3, ROBO2, NKIRAS2, CAST, FCER1A, SFXN4, VEGFA, SIX1, EIF2A, NTAN1, UTP14C, OR10A6,
PSMA1, RRP9, ZNF536, CDH23, LOC100506321, TSPAN16, SOX2, OSBPL10, NUP93, CBFB, NRXN3, SSTR1, TPM3, CELF1, MIR4530, ZNF804A, LOC441204, TMPRSS2, CADM1, GSDMB, NALCN, CWC15, IGDCC3, TAFA1, ZC3H13,
SIX6, MIR5583-1, CIRSR, GPR158, ABCF3, KIRREL3-AS2, PIP4K2A, HPSE2, XPO7, MIR1-2, HOXA4, HJV, TMEM212, FLJ46284, MIR488, GOLGA1, USP21, POLE3, CNTF, PAK3, ADAMTSL1, UMPS, OSBPL9, MIR15B, COX7A2L,
CCDC149, CR2, MSTN, EDNRA, LINC01010, LMO1, ADK, CRB1, PPIB, MRPS16, OLFML3, LAMP5, JADE2, SLC16A7
